Organism: Mus musculus
Source: miEAA, miRBase Family precursor

microRNAs (4):
- mmu-mir-1b
- mmu-mir-206
- mmu-mir-1a-2
- mmu-mir-1a-1

microRNA set: mir-1
